Set: cell
Species: Homo sapiens
Database: Harmonizome dataset COMPARTMENTS Text-mining Protein Localization Evidence Scores
Description: The basic structural and functional unit of all organisms. Includes the plasma membrane and any external encapsulating structures such as the cell wall and cell envelope. (Gene Ontology, GO_0005623)
Set type: cellular component
Association: protein-cellular component associations from automated text-mining of biomedical literature
Measurement: association by text-mining

Genes (1651):
INS, DNAH8, CD4, TP53, AKT1, CASP3, TNF, ESR1, ALB, SOD2, DECR1, CALM1, CALM2, CALM3, FOS, CAT, JUN, BAX, MGAM, IL1B, ALPP, FN1, ALPL, ALPG, SRC,
ICAM1, TGFB1, MTOR, TAC1, POMC, NGF, EGFR, CDH1, TH, CD34, IL6, HLA-B, HSPA4, PPARG, ERBB2, ACP3, IL2, SST, AR, GSTA1, CCND1, PGR, IGF1, GSTA4, GSTA2,
GSTA3, PARP1, NR3C1, ANXA5, TF, NFKBIA, GCG, GPX1, NOTCH1, LYZ, PCNA, CD44, PTGS2, CALCA, KNG1, NPY, STAT3, MPO, HRAS, GPX4, TLR4, NPS, ADCY2, CASP8, H3-3B,
H3-3A, CSN1S1, GPX5, GNRH1, FTH1, FTL, H3-7, CD79A, ABCB1, INSR, GLB1, BCL2L1, PTH, CREB1, GUSB, BDNF, GOT2, RAC1, RAC3, PPARA, PLA2G1B, CASP9, CSF2, LEP, GFAP,
TFRC, ACHE, FGF2, NOS3, SYP, ITGAM, TXN, MAPT, CFTR, CDC42, HSP90AA1, ENO2, NCAM1, CD86, CD40, VCAM1, CHAT, TLR2, DNTT, GAPDH, CTSD, CRH, PRL, CCK, TPM1,
IFNA1, MAPK8, CAV1, JAK2, STAT1, MMP9, CXCL8, CDKN1A, RNASEH2A, CTSB, HMOX1, MAP2, CALB1, CCL2, FASLG, NPPA, VEGFA, CDKN2A, ATM, NPR1, CARD17P, PTEN, TNFSF10, PRTN3, ACE,
NT5E, PTPN11, HDAC9, CCR5, RHO, GUCY2C, MBP, KRAS, HBA2, VIP, PRKN, PVALB, IL1A, GSR, RYR1, THY1, REN, HBA1, MMP2, CD19, TRH, GOT1, HSPD1, ACTG1, G6PD,
HIF1A, CD68, MB, BIRC5, GJA1, TSPO, DMD, PRF1, CD80, EDN1, HLA-A, IL4, FGF1, AVP, MDM2, REL, CDK2, LAP3, CTSS, PLG, VCL, ACTB, MYD88, H2AC18, H2AC19,
H2AC20, NES, LCK, ODC1, MDH1, AHR, SMAD2, NTS, MDH2, CD38, HK1, SELE, PLAU, IRS1, SLC2A1, VDR, APOE, BRCA1, DNM2, PKM, ANK1, ATP4A, LTF, PLN, ATP12A,
ESR2, EIF2AK3, BCL2, CALB2, CALR, TRPV1, HNF4A, TNFRSF1A, ATP11A, H2AX, APP, CDH2, RELA, MYLK, GLUL, ZHX2, MAPK3, ERVW-1, HMGB1, PYGM, GAL, PYGL, PYGB, TOP1, B2M,
IGHV3-30, TG, PTPA, IL10, VWF, CD69, CDK1, ABCG2, TJP1, HLA-C, ELANE, GRP, CS, FOXP3, CD5, CHGA, TUBA1A, SYK, KLK3, GAD2, SCARB1, CD40LG, LDLR, PRNP, PLEK,
MAP4, PTPN3, PTPN12, EZR, NFAT5, PRKDC, TAT, TYR, PKLR, TNNT2, CA2, SIRT1, PTPRD, RPS6KB1, GRB2, ITGA2, AIFM1, MAPK14, SMAD4, BECN1, H4C13, H4C16, CDK4, H4C6, H4C14,
H4C3, H4C2, H4C1, H4C5, H4C4, H4C12, H4C11, H4C9, H4C8, H4C15, NGFR, CRP, XIAP, AFP, CYP1A1, B3GAT1, C5AR1, F3, MYOD1, CCNB1, IL2RA, TLR9, TSC2, EIF4E, CTRL,
GAST, CYP2B6, MBTPS1, DHFR, DDIT3, SMAD3, MUC1, NRAS, F8, ADA, CD36, FYN, EIF2S1, CNR1, CXCL12, EGR1, MYC, IDH2, DPP4, PDYN, SEBOX, XPO1, SELP, KRT7, LAMP1,
RB1, IL3, GSK3B, NOS2, SHH, F2, CTNNB1, BCL2L11, CHRNA4, GDNF, RIGI, PXN, GZMB, PSEN1, EIF4EBP1, SELL, TERT, CANX, XBP1, RAD51, LGALS4, GGT1, NR1H4, FASN, BCR,
TTN, MYH6, LPO, OPRM1, PFKM, NFE2L2, GSN, CAST, CLEC2B, DBH, TLR3, SMUG1, KCNMA1, SCARB2, HNRNPC, ITGAL, AKR1B1, SLC8A1, NSF, PROM1, PPIG, GHRL, NOD2, RBFOX3, TYMS,
MSN, HDAC1, FOXO1, HSPA8, FUT4, NR1I2, LGALS3, MYOG, CTLA4, P4HB, DES, CDKN1B, CLEC10A, GRIA1, IRF3, HTT, HPGDS, CXCL10, DIABLO, BCHE, ACO2, KCNJ11, RARS1, RET, CTSL,
CCL3, ANPEP, GHRH, CLEC3A, HNRNPDL, MME, PDGFB, CD55, CALD1, CD59, BMP2, RAC2, DNMT3B, FOXM1, CBL, FURIN, LYN, SPP1, SREBF1, PLCG1, EPO, NLRP3, RPS6, MET, TRAC,
AQP2, NANOG, EEF2, EEF1A1, VIM, OCLN, CA4, KRT8, ANXA2, GBA1, ADCYAP1, CASR, LEPR, RDX, LCT, ERN1, HTR1A, ABCC3, FADD, APAF1, DICER1, GRM1, CD33, HSP90B1, NQO1,
CHEK1, PLAT, ABCA1, ATF4, TACR1, KAT5, XRCC6, ABCC8, LMNA, P2RX7, RYR2, ADRB2, BMP4, MUC5B, CR1, UCP2, ITGA2B, IGF1R, TAP1, AQP4, KEAP1, CBS, GRM5, FGFR1, SMARCA4,
GNA11, CYP2E1, EDNRA, GCK, NTF3, TNFRSF11B, CD7, IGF2, CD83, GRIN2B, CREBBP, GNA15, LGALS1, WT1, HNF1A, OGT, LPL, ITGA4, PDE4A, SP1, DLL1, DAG1, HBE1, EPOR, STIM1,
UCP1, TNNI3, ATF6, CAMK2G, ATP2A2, GSTM2, PTHLH, DNMT1, SRY, BACE1, ATG5, PLK1, ELAVL1, TRAF6, IVL, EPB41, CASQ2, HCRT, NR1I3, FLT1, CD22, P2RY2, PTPRC, ITPR1, MYB,
SDC2, CD46, NUCLEOLIN, CYP3A4, CASQ1, EIF4G1, CD276, HSF1, HPR, NR3C2, HBB, GLS2, NDUFAB1, CD9, BGLAP, KRT20, NF1, AURKB, SDC1, IRF1, SOCS3, F2R, MKI67, SERPINB1, TNFRSF1B,
JAK1, NPM1, TLR7, BRCA2, MARCHF7, SYN1, APOB, PFN1, SRF, CDK5, CCR7, PLA2G4A, MAG, GLS, FBP1, CXCR4, SOX2, CD58, IFNB1, PENK, CD63, STAT6, G6PC1, PRDX5, CP,
TRPC1, IKBKB, RUNX2, SDF4, TNFSF13B, RICTOR, KRT5, HMGCR, PTCH1, KRT18, M6PR, DDX19B, CTSC, DRD2, PGK1, SERPINE1, ALK, CRYZ, SLC2A2, ATIC, NFATC1, FGFR2, UBE2H, ITPR3, SUCLG2,
MMP1, HLA-E, ERBB3, GSTP1, PSMC6, RNASE1, TIMP1, MRE11, KLRK1, PCLAF, HBG2, KDR, HSD3B1, PGF, ITGB3, MSH6, PFN2, GAP43, CDSN, GHR, CDH5, GPI, RBPJ, ABCC2, STX1A,
KRT14, CAV3, SMAD7, PPY, NME2, BTK, FKBP1A, HP, OGDH, SLC6A4, TFAM, AGER, STAR, THBD, SMARCA2, CTSG, ANXA1, MLH1, CTTN, TNC, LIPE, MSH2, NR5A1, ARPP21, GATA4,
LIG4, ORAI1, NOX4, DCX, CYB5A, CRYAB, SKP1, HLA-DRB1, NOD1, VASP, TYRO3, RAG1, WNT3A, CD27, MMP14, AGRP, VCP, ABCC1, CCR2, CTCF, AXIN1, KITLG, BCS1L, FLT3, MYO5A,
VAV1, GAA, SCN2A, AGO2, SGK1, MGAT4C, SMPD1, PFN4, GABBR1, PC, TRPC3, CNTF, NEFH, FSCN1, GRIN2A, MAOA, MRC1, PLIN1, BIRC3, MAOB, RARA, MNX1, RAB1B, HAMP, PTPN1,
MLANA, DCTN1, LGALS7, CD24, CCL5, ADM, GLI1, PPARD, CSF1R, MACROH2A1, ARF3, SAR1A, TRPC6, AQP1, CTSA, GNAQ, TTR, UGT1A1, EDA, LOX, LRP2, RPTOR, STK11, HBEGF, ACKR1,
GSS, EZH2, CSN3, PPP1R12A, TIMP2, CD81, RAP2B, ARF6, PI3, TGFBR2, H2BC1, POR, IRS2, H2BC7, H2BC4, ERBB4, SKP2, PNMT, THPO, H2AB2, IGF2R, S100B, H2BC5, LAMP2, BSG,
MECP2, H2BC26, H2BC18, H2BC9, ATR, GAD1, CA9, SQSTM1, H2AB1, NFIX, SERPINA4, RAG2, PKD1, ATG7, H2AZ2, ILK, CYP1A2, H2AC8, H2AC4, NKX2-1, UCP3, GCLC, MATK, SLC4A1, PTGER4,
LPA, MACROH2A2, HLA-G, NFIC, SPTB, PTGDS, KAT2B, MUC2, YY1, SLC18A2, ATN1, H2AC11, TRAF3, CCN2, RELB, H2AC12, CARTPT, H2AJ, H2AC17, H2AC14, H2AC7, ADAM17, SPG7, FLNA, PORCN,
DNASE1, ITGB2, COMT, HTR3A, CDX2, FMN1, PCK2, PYY, CA1, PCK1, APOA1, RXRA, PAK1, CADM1, NPC1, OXTR, BIRC2, UBE2S, IDO1, MARCKS, AIF1, RAD50, NHERF1, ARRB1, WAS,
HSPA5, EEA1, FLG, SLC17A6, CA3, CXCR2, TPH1, PDE5A, MMP7, TGFB2, YME1L1, MGAT5, CD209, PIGA, SI, SLC1A2, PPIA, GYPE, MMUT, CXCL1, PLIN2, POLI, YBX1, FOXP2, ALOX5,
PTS, TBP, APOBEC3G, IDH1, CTSK, CDC20, CRHR1, PTMS, MMP3, HNRNPA1, ARF1, TARDBP, PTGS1, AGT, GLA, PRLR, SHBG, FBLL1, CAPN2, JAG1, KRT19, TPI1, FCGR1A, MIF, S100A9,
DNAJB1, TRPA1, ETS1, NEFM, NFKBIB, CACNA1S, EEF1A1P6, SERPINA6, SEMA3A, MAP1B, NOX1, CXCL9, CASP7, MAPK1, GATA3, TIA1, F2RL1, SRSF1, SERPINB6, DCK, CSN2, TGM1, KLF10, CCR3, HMGA2,
RNASE3, SAG, CIITA, ITGB1, CD1D, PLA2G2A, CAMK2B, SLC17A7, CAMP, KLF4, CTNND1, PABPC1, TRPV4, MCM7, HDAC2, JUP, ARRB2, NPHS1, GYPC, NCOA1, PIK3C2A, PML, PAX2, LY96, SCN8A,
SYT1, FUS, CCL13, CASP2, IL1RN, ENO1, MECOM, LEF1, RAD52, FDX1, SHMT1, HBD, STAT2, TLR5, SREBF2, PROS1, TNS1, UGT1A9, ATP7A, ST8SIA2, DSP, CUL1, MX1, LDHA, XRCC4,
CD247, KCNJ2, BCL6, HDAC6, SPHK1, UBE2K, NEDD4L, CSK, GPER1, CORT, ADSL, RALA, CYP7A1, SOX9, RELN, ATF3, CDK9, IAPP, CREM, CXCR3, TGFBR1, BAG1, SNAP23, NF2, RACK1,
MAPK9, RHEB, BMP7, MRAP, JUND, SCD, AQP3, HDAC3, MITF, NFIA, PTGES, ITGA5, RIPK1, UGT1A8, UGT1A5, JAK3, TSHR, MYEF2, BMPR2, ARSA, HEXA, UGT1A4, NOG, CDC25C, KCNQ1,
MOG, AKT2, TGM2, UGT1A10, ACR, CLDN7, UGT1A7, AQP5, HPRT1, NDUFB11, PPBP, TYK2, SLK, FKBP4, IL17A, CABIN1, SIRT3, COX5A, TREH, PKN1, MC4R, CLDN1, APC, LATS1, DCT,
MCM8, GJB2, SEPTIN5, NOTCH4, NR0B2, SLC4A4, CRK, ENGASE, DDC, FMR1, FBXO32, CCKBR, HSD17B6, SIRT2, EWSR1, UCN, ACTA1, CMA1, NPPC, GSTM1, FES, AGTR1, THBS1, STAT5B, FOLH1,
ADK, FXN, THRA, CXCR1, SLC18A3, GH1, SELENOS, CDK6, NEDD4, SULT2A1, SLC1A3, STAT5A, ABCC4, MAP1LC3B, ARSH, CSNK2A1, LORICRIN, DMRTA1, TBK1, IL7R, ALLC, MEFV, NRG1, MARS1, PDGFRB,
SERPINC1, CCL4, NR0B1, NFIB, HSD11B2, SRSF2, CD48, OTC, IARS1, GOLPH3, ICAM3, BUB1B, FGF4, HDC, HSD11B1, WNT5A, BFSP2, PAX6, ADAM10, NTF4, BANF1, NTN1, SELPLG, ABL1, PF4,
PNPLA2, SDC4, DAXX, PSENEN, SLC5A5, FABP4, PIK3CA, IFNG, FOSB, RAB3A, HGF, FSHR, IRF7, CD47, CYBA, PHB1, MIB1, IGFBP3, PDGFRA, DNM1L, SCP2, RBP1, GNRHR, MCM2, SLC35A2,
CST3, PTBP1, CD163, HK2, VHL, NME1-NME2, IL18, FANCD2, SMO, CSH2, ARHGDIA, PDPN, NCOR1, PMEL, SLC6A1, C3, PAPSS1, GALC, IL5, NRP1, MPL, MCF2, KLRD1, LALBA, ESAM,
AOX1, PIWIL1, GJB1, CD99, LTA, SERPINA1, UGT1A3, SMPD2, MMD, WNT1, CCND3, TAPBP, DKK1, ENDOG, GGT2P, MCAM, SULT1A1, PPARGC1A, SLC6A7, HPSE, ID1, MTR, EPS15, POLG, PRKD1,
PNP, BCL10, BST2, MFN2, ADORA1, SPARC, BMI1, GZMA, CEACAM1, RASA1, UTRN, CCKAR, TPM3, PPIF, PTGIR, TBX21, GADD45A, S100A4, CPEB1, TAGLN, LRP5, HSPA1A, AICDA, CDA, IDE,
RAB27A, MSTN, HLA-DMA, TLR1, QDPR, CRAT, SLC11A2, ACAN, FPR1, CCND2, DYRK1A, FOSL1, DAO, GATA2, CASP6, SLC26A4, TOP3A, EPCAM, NEUROD1, CSH1, HNRNPK, SLC25A16, CD79B, CAV2, NCSTN,
FGF7, ULK1, CSF1, FAAH, HFE, TICAM2, CLU, MYH9, PSEN2, PER2, AMPH, ALDH2, SFTPB, L1CAM, EDN3, CYP1B1, PKD2, MRPS7, ACLY, SNRNP70, AGXT, MYF5, DNMT3A, CCR1, DROSHA,
TCF3, PRDX6, CNTN2, TFPI, FGF8, CDC6, CENPV, MICA, GPHN, TYMP, ATXN3, NELFCD, GRIA4, TRPM7, INA, PPP2CA, ATP2C1, PSMD4, FST, HMGA1, RAB1A, SPTA1, OGG1, IRAK1, HNRNPA2B1,
UNG, WRN, TSG101, CLOCK, DLD, ADRB1, GPR162, ZEB1, LIG3, NFE2, GRM2, TPO, MC1R, KIF11, CA12, PPP1CA, BNIP3, MAP2K1, IFNA2, NOTCH2, ATP2A1, CKM, MGP, CCL20, VAPA,
SCG2, LRPAP1, AMELY, CA13, EMD, MYL12A, TRPV5, TRIM37, KCNA1, ZKSCAN7, NTSR1, HSPA9, FECH, LRRK2, TSC1, ZP3, STX2, NUMA1, THRB, LCN2, RTN4, DHDH, APBB1, HDAC4, CA6,
PMP22, LRP6, CD2, CHKA, EDNRB, PRDX1, CLPP, VAMP2, RUNX1, CDC25A, AMD1, LMAN1, HNF1B, AREG, CA7, MMP10, NME4, AGPS, PPA1, MYCN, NOTCH2NLA, SMN2, RHOB, PGRMC1, BBOX1,
MMP13, TRPC4, SRI, COPS5, S100A8, DUOX1, CEBPB, MAVS, ATP2B1, ACO1, EPHX1, PDLIM7, ABCB11, TRADD, KRT1, SCN3A, AMELX, DYSF, NUMB, CYLD, HRH1, HSD17B1P1, ERCC1, CISH, TERF1,
NME3, TKT, FOXO3, APEH, NAMPT, P2RX2, ARHGAP1, ITGB4, MYL2, NOTCH3, GPC3, TRIM21, DVL1, NPPB, TXNRD2, IDUA, NEB, RAB8A, MTHFR, PRC1, DNAH9, ATP2B2, MARK2, TRPM8, ANG,
GHSR, CENPB, GRK2, TRPV6, KCNA2, ABCG1, PIK3C3, BPI, AP2M1, PLA2G6, SIRPA, ROCK1, HPX, PLP1, SSTR2, KLRC1, MAF, GFER, GNE, NECTIN1, TRPC5, MAP3K5, PNOC, SP6, IL13,
NDUFA1, VDAC1, IL7, RGN, SERPINE2, PLD2, CPB1, PPP4C, TNFRSF10B, UGCG, IRF6, RFC2, CCNT1, MYBPC3, ISL1, AXIN2, TGFB3, CSNK2B, SLC10A2, SCN10A, FCGR2A, TSKU, JAG2, PIGR, SARS1,
ADCY10, KCNC1, CNTLN, CD3G, CYGB, XRCC1, GTF2B, ATP5PO, LIG1, SLC29A1, PNMA2, OAT, UBE3A, GCH1, MANBA, MYO6, DLK1, KCNA5, FSCN2, PPT1, FPR2, CFH, GNAS, DUOX2, CEBPD,
IQGAP1, HTRA2, RNASEL, KCNJ1, CRABP2, ANXA4, GRIA2, LARS1, HMGB2, ADH5, PREP, LBR, SLC17A5, FGFR3, NPC2, ATP6V0A1, DBI, AOC3, AURKA, FBXW7, ARHGEF1, KDM1A, ZP2, SLC16A3, NR5A2,
ESRRA, MYH11, KCNJ8, LDHB, ABCB4, ID2, GJB6, CDIPT, SP100, TMPRSS15, S1PR1, GDF5, CSF3R, STX4, CYP2D6, RTN4R, KLRA1P, AP1M2, RHD, ZNF135, ADCY6, XDH, PPP1R14A, RRM1, SLC6A2,
SNRPA, EIF4B, CA14, HCK, SLC10A1, SOS1, XPC, GCGR, ACOX1, MPZ, NOS1, RIPK4, XPA, EIF2AK4, EPHX2, PANX1, SERPINH1, PTAFR, MVP, SOCS2, ALAD, MUC4, UGT1A6, UBB, HTRA1,
TK1, CD6, P2RX3, AIRE, SHMT2, AVPR2, FCGRT, IMMT, ALPI, CUL3, PLA2G10, CYP2D7, GP2, MYBPC1, STAT4, PARD6A, FOXA2, SCGB1A1, SLCO1B1, CNOT2, FBXO17, DSPP, FSCN3, OLIG2, PAX5,
GLP1R, ANXA7, LMNB1, FABP3, AGA, STC1, RETN, TNFSF11, HGS, ENPEP, EPX, GLO1, ADRA1B, RBP2, KCNJ10, ITGA6, DNM1, PLK4, CBLIF, E2F4, CALCR, CST4, TXNRD1, RYR3, TLR8,
PAH, VEGFC, HAS1, SLC9A3, NLRC4, PSMB10, FXYD1, COX4I1, KCNN4, CA8, MEN1, ME3, EIF4G2, MEF2C, GRN, KIT, EPHA4, ALAS1, RAF1, RPIA, RPE65, TGOLN2, RPS19, NDUFA5, CHGB,
SUV39H1
